Relations of Homo sapiens ABL1 in MSigDB transcription factor motif sets, through Pathway Commons

ABL1 has its expression controlled by ESR1; ESRRA; ETS2; GATA1; GATA3; HNF1A; LEF1; LMO2; MAZ; PITX2; POU3F2; PPARA; REPIN1; SP1; SRF.